Organism: Homo sapiens
Source: Enrichr library Rummagene signatures
Set type: gene sets mined from supplementary tables of open-access papers
Resource: https://rummagene.com/

Labelled up (24):
FOXD3, GATA1, GFI1B, HES1, HIC1, HSF2, LHX3, MAZ, MEF2A, NANOG, NANOGP1, NANOGP8, NF1, PAX5, PEBP1, PLXNA2, PPARA, REPIN1, SRY, STAT1, STAT6, TP53, WT1, ZNF628

Gene set: PMC4496176-oncotarget-06-8687-s003.xls-breast Up-Regulated-04360 Axon Guidance 38
Study: PMC4496176
